LATS1 (large tumor suppressor kinase 1)
Homo sapiens, KEA3, mentha library

Content: binding partners from mentha

Interacting proteins (94):
- AJUBA (ajuba LIM protein)
- ALPP (alkaline phosphatase, placental)
- AMOT (angiomotin)
- AMOTL1 (angiomotin like 1)
- APP (amyloid beta precursor protein)
- ARPC3 (actin related protein 2/3 complex subunit 3)
- ASS1 (argininosuccinate synthase 1)
- AURKB (aurora kinase B)
- CBY2 (chibby family member 2)
- CCP110 (centriolar coiled-coil protein 110)
- CDC26 (cell division cycle 26)
- CDK1 (cyclin dependent kinase 1)
- CDK2 (cyclin dependent kinase 2)
- CEP131 (centrosomal protein 131)
- CEP152 (centrosomal protein 152)
- CEP192 (centrosomal protein 192)
- CEP76 (centrosomal protein 76)
- CGN (cingulin)
- CNTROB (centrobin, centriole duplication and spindle assembly protein)
- DCAF1 (DDB1 and CUL4 associated factor 1)
- DCUN1D1 (defective in cullin neddylation 1 domain containing 1)
- DNAJC11 (DnaJ heat shock protein family (Hsp40) member C11)
- EIF4EBP1 (eukaryotic translation initiation factor 4E binding protein 1)
- ENTR1 (endosome associated trafficking regulator 1)
- ESR1 (estrogen receptor 1)
- FOXL2 (forkhead box L2)
- FSD2 (fibronectin type III and SPRY domain containing 2)
- GOLGA2 (golgin A2)
- HSP90AB1 (heat shock protein 90 alpha family class B member 1)
- HTRA2 (HtrA serine peptidase 2)
- ITCH (itchy E3 ubiquitin protein ligase)
- KATNA1 (katanin catalytic subunit A1)
- KIAA1549 (KIAA1549)
- KIRREL1 (kirre like nephrin family adhesion molecule 1)
- KRT31 (keratin 31)
- LATS2 (large tumor suppressor kinase 2)
- LDOC1 (LDOC1 regulator of NFKB signaling)
- LIMD1 (LIM domain containing 1)
- LIMK1 (LIM domain kinase 1)
- LZTS2 (leucine zipper tumor suppressor 2)
- MAGI1 (membrane associated guanylate kinase, WW and PDZ domain containing 1)
- MAST2 (microtubule associated serine/threonine kinase 2)
- MDM2 (MDM2 proto-oncogene)
- MOAP1 (modulator of apoptosis 1)
- MOB1A (MOB kinase activator 1A)
- MOB1B (MOB kinase activator 1B)
- MOB3A (MOB kinase activator 3A)
- MOB3B (MOB kinase activator 3B)
- MOB3C (MOB kinase activator 3C)
- MOB4 (MOB family member 4, phocein)
- MYC (MYC proto-oncogene, bHLH transcription factor)
- NF2 (NF2, moesin-ezrin-radixin like (MERLIN) tumor suppressor)
- NINL (ninein like)
- NPHP4 (nephrocystin 4)
- NUAK1 (NUAK family kinase 1)
- NUAK2 (NUAK family kinase 2)
- OFD1 (OFD1 centriole and centriolar satellite protein)
- PALS1 (protein associated with LIN7 1, MAGUK p55 family member)
- PARD3 (par-3 family cell polarity regulator)
- PATJ (PATJ crumbs cell polarity complex component)
- PKP4 (plakophilin 4)
- PLK1 (polo like kinase 1)
- PPP1CA (protein phosphatase 1 catalytic subunit alpha)
- PPP1CC (protein phosphatase 1 catalytic subunit gamma)
- PPP1R11 (protein phosphatase 1 regulatory inhibitor subunit 11)
- PPP1R12A (protein phosphatase 1 regulatory subunit 12A)
- PPP1R13B (protein phosphatase 1 regulatory subunit 13B)
- PPP6R3 (protein phosphatase 6 regulatory subunit 3)
- PTEN (phosphatase and tensin homolog)
- PTPN13 (protein tyrosine phosphatase non-receptor type 13)
- PTPN14 (protein tyrosine phosphatase non-receptor type 14)
- RAB35 (RAB35, member RAS oncogene family)
- RAC1 (Rac family small GTPase 1)
- RAF1 (Raf-1 proto-oncogene, serine/threonine kinase)
- RASSF1 (Ras association domain family member 1)
- SAV1 (salvador family WW domain containing protein 1)
- SEC16A (SEC16 homolog A, endoplasmic reticulum export factor)
- SIPA1L2 (signal induced proliferation associated 1 like 2)
- SSX2IP (SSX family member 2 interacting protein)
- STK3 (serine/threonine kinase 3)
- STK4 (serine/threonine kinase 4)
- TAFAZZIN (tafazzin, phospholipid-lysophospholipid transacylase)
- TFIP11 (tuftelin interacting protein 11)
- TJP2 (tight junction protein 2)
- TRAF1 (TNF receptor associated factor 1)
- UBE2I (ubiquitin conjugating enzyme E2 I)
- WTIP (WT1 interacting protein)
- WWC1 (WW and C2 domain containing 1)
- WWC2 (WW and C2 domain containing 2)
- WWC3 (WWC family member 3)
- WWTR1 (WW domain containing transcription regulator 1)
- XIAP (X-linked inhibitor of apoptosis)
- YAP1 (Yes1 associated transcriptional regulator)
- ZYX (zyxin)
